Phenotype: Abnormal toe morphology
Species: Homo sapiens
Database: Human Phenotype Ontology gene annotations
Description: An anomaly of a toe.
Identifier: HP:0001780
Synonyms: Abnormalities of the toes; Abnormality of toe
Parent terms: is a Abnormal foot morphology; is a Abnormal digit morphology
Child terms with annotated genes: Toe syndactyly (258); Bulbous tips of toes (2); Foot polydactyly (138); Broad toe (99); Abnormal hallux morphology (229); Sandal gap (112); Aplasia/Hypoplasia of toe (146); Widely spaced toes (3); Dislocation of toes (1); Abnormal toe epiphysis morphology (2); Abnormal toe phalanx morphology (136); Abnormal second toe morphology (15); Abnormal third toe morphology (11); Abnormal fourth toe morphology (12); Abnormal fifth toe morphology (100); Hypermobility of toe joints (1); Long toe (49); Slender toe (6); Tapered toe (4); Toe deformity (155); Toe joint contracture (35); Deviation of toes (133); Absent toe phalanx flexion crease (1)
Further genes annotated only to more specific terms: 784

Genes with this phenotype in their diseases (11):
- ADNP (activity dependent neuroprotector homeobox): Helsmoortel-Van der Aa syndrome (ORPHA:404448, occasional)
- AEBP1 (AE binding protein 1): Classical-like Ehlers-Danlos syndrome type 2 (ORPHA:536532, occasional)
- ATP6V1B2 (ATPase H+ transporting V1 subunit B2): DOORS syndrome (ORPHA:79500, very frequent)
- DYRK1A (dual specificity tyrosine phosphorylation regulated kinase 1A): DYRK1A-related intellectual disability syndrome due to 21q22.13q22.2 microdeletion (ORPHA:268261, frequent)
- ESCO2 (establishment of sister chromatid cohesion N-acetyltransferase 2): Juberg-Hayward Syndrome (OMIM:216100)
- HRAS (HRas proto-oncogene, GTPase): linear nevus sebaceous syndrome (OMIM:163200)
- KRAS (KRas proto-oncogene, GTPase): linear nevus sebaceous syndrome (OMIM:163200)
- NRAS (NRAS proto-oncogene, GTPase): linear nevus sebaceous syndrome (OMIM:163200)
- PNKP (polynucleotide kinase 3'-phosphatase): Ataxia-oculomotor apraxia type 4 (ORPHA:459033, occasional)
- SIN3A (SIN3 transcription regulator family member A): 15q24 microdeletion syndrome (ORPHA:94065, occasional)
- TBC1D24 (TBC1 domain family member 24): DOORS syndrome (ORPHA:79500, very frequent)
